methionyl-initiator methionine tRNA binding
Rattus norvegicus, Gene Ontology annotations

Binding to methionine-initiator methionine tRNA.

Identifier: GO:1990856
Parent terms: is a tRNA binding
Aspect: molecular function
Evidence codes: ISS sequence or structural similarity

Genes annotated directly (1):
- Eif2s3 (eukaryotic translation initiation factor 2 subunit gamma): enables, ISS
